Organism: Homo sapiens
Source: Harmonizome dataset Pathway Commons Protein-Protein Interactions
Set type: interacting protein
Association: protein-protein associations from low-throughput or high-throughput protein-protein interaction data
Measurement: association by data aggregation

Genes (46):
- TCF12 (transcription factor 12)
- E2F4 (E2F transcription factor 4)
- SUV39H1 (SUV39H1 histone lysine methyltransferase)
- MAPK1 (mitogen-activated protein kinase 1)
- CDK2 (cyclin dependent kinase 2)
- MYF6 (myogenic factor 6)
- HES1 (hes family bHLH transcription factor 1)
- ELK1 (ETS transcription factor ELK1)
- PPP1CA (protein phosphatase 1 catalytic subunit alpha)
- PAX8 (paired box 8)
- BCAR1 (BCAR1 scaffold protein, Cas family member)
- RBM48 (RNA binding motif protein 48)
- TCF4 (transcription factor 4)
- CCNDBP1 (cyclin D1 binding protein 1)
- RBL2 (RB transcriptional corepressor like 2)
- PAX5 (paired box 5)
- PRMT6 (protein arginine methyltransferase 6)
- GFUS (GDP-L-fucose synthase)
- MYOG (myogenin)
- LRIF1 (ligand dependent nuclear receptor interacting factor 1)
- ELSPBP1 (epididymal sperm binding protein 1)
- SUV39H2 (SUV39H2 histone lysine methyltransferase)
- RBL1 (RB transcriptional corepressor like 1)
- MYOD1 (myogenic differentiation 1)
- MYF5 (myogenic factor 5)
- HSPA5 (heat shock protein family A (Hsp70) member 5)
- NEDD9 (neural precursor cell expressed, developmentally down-regulated 9)
- ASB4 (ankyrin repeat and SOCS box containing 4)
- ELK3 (ETS transcription factor ELK3)
- RIF1 (replication timing regulatory factor 1)
- USP1 (ubiquitin specific peptidase 1)
- ADD1 (adducin 1)
- RB1 (RB transcriptional corepressor 1)
- ELK4 (ETS transcription factor ELK4)
- UNC119 (unc-119 lipid binding chaperone)
- KDM1A (lysine demethylase 1A)
- UBC (ubiquitin C)
- MSC (musculin)
- SIN3A (SIN3 transcription regulator family member A)
- PAX2 (paired box 2)
- NKX2-5 (NK2 homeobox 5)
- GATA4 (GATA binding protein 4)
- MAPK3 (mitogen-activated protein kinase 3)
- TCF3 (transcription factor 3)
- MAPK8 (mitogen-activated protein kinase 8)
- IFI16 (interferon gamma inducible protein 16)

Gene set: ID2
inhibitor of DNA binding 2, dominant negative helix-loop-helix protein. The protein encoded by this gene belongs to the inhibitor of DNA binding family, members of which are transcriptional regulators that contain a helix-loop-helix (HLH) domain but not a basic domain. Members of the inhibitor of DNA binding family inhibit the functions of basic helix-loop-helix transcription factors in a dominant-negative manner by suppressing their heterodimerization partners through the HLH domains. This protein may play a role in negatively regulating cell differentiation. A pseudogene of this gene is located on chromosome 3. [provided by RefSeq, Aug 2011] (NCBI Entrez Gene Database, 3398)
Link: http://www.ncbi.nlm.nih.gov/gene/3398
